# glycogen granule

Organism: Homo sapiens
Source: Gene Ontology annotations
Aspect: cellular component
Evidence codes: IEA electronic annotation; ISS sequence or structural similarity

Cytoplasmic bead-like structures of animal cells, visible by electron microscope. Each granule is a functional unit with the biosynthesis and catabolism of glycogen being catalyzed by enzymes bound to the granule surface.

Genes annotated directly (4):
- PCYT1A (phosphate cytidylyltransferase 1A, choline): located in, ISS; IEA
- PPP1CA (protein phosphatase 1 catalytic subunit alpha): located in, IEA
- PPP1R3B (protein phosphatase 1 regulatory subunit 3B): located in, IEA
- PPP1R3E (protein phosphatase 1 regulatory subunit 3E): located in, ISS PMID:15752363

Identifier: GO:0042587
Synonyms: glycogen particle
Parent terms: is a cellular anatomical structure; part of cytoplasm
